Therapeutic Target Database, clinical trial target

Drugs by highest clinical status
Phase 1: GSK3050002 (inhibitor)

Function: Signals through binding and activation of CCR6 and induces a strong chemotactic response and mobilization of intracellular calcium ions. The ligand-receptor pair CCL20-CCR6 is responsible for the chemotaxis of dendritic cells (DC), effector/memory T-cells and B-cells and plays an important role at skin and mucosal surfaces under homeostatic and inflammatory conditions, as well as in pathology, including cancer and various autoimmune diseases. CCL20 acts as a chemotactic factor that attracts lymphocytes and, slightly, neutrophils, but not monocytes. Involved in the recruitment of both the proinflammatory IL17 producing helper T-cells (Th17) and the regulatory T-cells (Treg) to sites of inflammation. Required for optimal migration of thymic natural regulatory T cells (nTregs) and DN1 early thymocyte progenitor cells. C-terminal processed forms have been shown to be equally chemotactically active for leukocytes. Positively regulates sperm motility and chemotaxis via its binding to CCR6 which triggers Ca2+ mobilization in the sperm which is important for its motility. Inhibits proliferation of myeloid progenitors in colony formation assays. May be involved in formation and function of the mucosal lymphoid tissues by attracting lymphocytes and dendritic cells towards epithelial cells. Possesses antibacterial activity towards E. coli ATCC 25922 and S. aureus ATCC 29213. Acts as a ligand for C-C chemokine receptor CCR6.
Class: Cytokine: CC chemokine
Synonyms: Smallinducible cytokine A20; Small-inducible cytokine A20; SCYA20; Macrophage inflammatory protein 3 alpha; MIP3alpha; MIP3A; MIP-3-alpha; Liver and activationregulated chemokine; LARC; CCL20(270); CC motif chemokine 20; CC chemokine LARC; C-C motif chemokine 20; Betachemokine exodus1; Beta-chemokine exodus-1
Gene: CCL20
Target: Liver and activation-regulated chemokine (CCL20)
